# ZNF257 (zinc finger protein 257)

Organism: Homo sapiens
Source: ChEA3 tissue library, fibroblast
Content: genes co-expressed with the factor in samples of this tissue

Co-expressed genes (300):
SVOP, RP11-820K3.3, UPB1, ZNF431, SLAMF6, CYP4F3, NAP1L6P, ZNF99, RP11-270M14.1, ZNF101, ZFP30, NEDD8-MDP1, MSH5, DHRS2, LILRA2, ZNF850, HES2, ZNF723, ATF7IP2, MRPL48, ZNF676, APOBEC3A, ESCO2, ZNF729, MYO18A,
NPAP1P2, CTD-3088G3.8, GEMIN6, RP11-791G16.2, RP11-209M4.1, MSH6, PRKCZ, OR7E19P, COQ4, RHBG, HMGB1P39, HSPD1P6, LRTM2, UNGP1, LAX1, BTNL9, ZNF492, POLR3K, ZNF98, SFTA3, SYT17, FTCD, LRRC25, IQANK1, DOCK8-AS1,
ZNF699, GPR65, ZNF738, SLC35G5, GIMAP2, SLC9A3P2, MSH2, ZNF727, ZBP1, CYP1A2, CD38, ZNF479, RADIL, SLC52A1, MTCO1P53, ZNF587B, POLR2J2, ZNF347, AC113404.1, RP11-331G2.6, ZNF791, NICN1, VSIG1, CCDC30, L3MBTL4,
AP005901.1, GSDMA, HNF4G, RPL29P25, BNIP3P31, RDH13, AACSP1, SLC9A4, ZNF714, PTK6, PRSS27, AUNIP, NMNAT1, FLT3LG, ZNF283, ZNF788P, BNIP3P30, ZNF273, SLC25A41, ZNF114, ELMOD1, SHE, RP11-461G12.2, NUCKS1, DDX51,
PNISR, OR7H1P, NKX2-1, MTHFR, PLA2G2C, FRG2EP, DNAAF10, CTD-2063L20.1, PRG2, CLN3, ZNF90, THAP12P8, KCNG4, AMD1P4, MAGEA10, MPV17L, CDC20B, RCSD1, CTRC, PSG9, NLRP8, CCDC144NL, ZNF716, TLR10, NIBAN3,
SLC19A4P, SPMIP8, AC004004.2, CHST12, SLC37A3, C1QL4, VN1R88P, HCAR1, SLC60A1, TMPRSS3, NWD1, RP11-561N12.2, SMIM31, RP11-73B8.2, MCM8, BRI3BP, NIPAL1, ZNF730, CACNG8, AGBL4, KCNT1, TMEM145, CEACAM8, FYB2, EFCAB5,
MGC2752, MTND2P24, FRMPD1, CTD-2651B20.5, EEF1DP3, BRCA1, ZNF733P, MALSU1, CDHR4, RP5-859M6.1, ATP1A4, MAST1, ZNF849P, LRRC37A5P, RP11-1109M24.13, DCDC1, RP11-365F18.3, PCDH11Y, MEIOB, DNAH17, ZNF679, RP11-574E24.3, SYT5, DNAH3, ZNF208,
STEEP1, ZNF724, HEATR4, TMC7, C2orf92, TMEM116, FNBP1P1, LAMC3, ART3, KRTAP9-6, ACOXL, APEX2, CLNK, ZNF8, OLA1P2, SDE2, RNF125, CLDN19, AQP6, NLRP12, NKX2-8, WDR59, KCNJ11, ZNF554, HAVCR2,
CTD-2192J16.17, BNIP3P35, BBIP1, CCZ1B, CYP4F8, CCNP, NFATC2IP, RP11-1016B18.1, PDHX, HDAC6, ZNF493, CEP135, TOMM7, PADI4, HRK, AP003068.18, GALNT9, CATSPERG, RP11-58E21.1, LAG3, GINS4, MAP1LC3C, SYTL1, SOX7, MIMS1,
SH2D3A, RPL36A-HNRNPH2, ZNF844, SKP2, BIVM, RP4-796I17.5, KLHL35, NLRC3, IAPP, ATP6V0A2, BNIP3P28, ATP6V0D2, HYKK, PCDHA9, PRDM7, ZNF726, SLC67A2, LY9, ZNF670-ZNF695, ZNF567, RPL26P19, FFAR4, XRCC6P4, HPSE, TTL,
YPEL1, LAT2, IKZF3, INSL4, HMGB1P11, HAUS8, SPATA6L, OR2L13, OSGEP, RP11-809N15.3, FOXN2, SUN3, POLQ, TPD52, H1-2, MED15P9, RPL21P122, MEFV, RP11-32B5.1, POLR2M, ANKRD19P, GRIN3B, RP11-312J18.5, RPL34P31, DHODH,
PCDHB9, NUDT17, NELFA, ZNF542P, AC009967.3, ZNF674, TMEM236, SEC14L6, PLA2G4D, FBXO16, RSU1P2, FAM227A, RPL10P5, LRPPRC, MARK2P11, SPIB, RP11-7D5.2, ENY2, AACS, CYTH4, CTD-2521M24.4, RP11-364B6.2, DDX50P1, ZNF430, SIM2
